Transcription factor: ZBTB7C (zinc finger and BTB domain containing 7C)
Species: Homo sapiens
Database: ChEA3 tissue library, pancreas
Content: genes co-expressed with the factor in samples of this tissue

Co-expressed genes (300):
KCNE3, CORO2A, EPN3, PRXL2B, CREB3L1, TJP3, VILL, CAPN9, CAPN5, LDHD, TMEM238L, S100P, DNM2, PRR15L, SLC9A1, ABHD17C, VSIG1, BCAS1, LAD1, C9orf152, PPP1R1B, EFHD2, IL17RE, AOC1, RPS6KA1,
SACK1E, MUC5B, ARHGEF16, TST, RASAL1, PRKCD, SMPD3, PNKD, FAM3D, HDAC11, ADAP1, CAPS, ZFPM1, CASZ1, RALBP1, VSIG2, CDC42EP1, FBP1, FUT2, RNPEPL1, AMN, FOXQ1, LEFTY1, MUC5AC, DQX1,
PLEKHA5, CLCN1, B4GALNT3, CTSE, GALNT6, FUT3, ARPIN, HID1, MARK2, SURF6, PLA2G10, ELF3, FUT6, ANXA10, ZBTB7A, EPS8L3, SRC, RAB25, RBM22P5, SGSM3, CTDSP1, RASSF6, LGALS9, GALE, LMO4,
APOBEC1, ANKRD22, TTC22, MISP, ACSS1, AKAP13, NBL1, AC098592.7, IVD, ACY3, SSR1P1, HDHD3, RAPGEFL1, KCNK6, MGLL, SH2D4A, CNKSR1, IYD, ABTB1, BCL2L14, TRIM15, SLC44A4, RNF183, MYH14, APOBR,
TMCO4, HYAL1, ENTPD2, STAP2, PAK1, RBBP8NL, DEGS2, CDC42BPG, ELMO3, MUC3A, PKP3, TCF3P1, TP53I11, MAP3K11, RP11-52B19.1, PLEKHG6, EPN1, GMIP, TLCD2, PSD4, ATP2C2, CLIC3, MUC6, BTNL8, TMC5,
PFKL, TM4SF5, MECOM, STARD10, ZMYND15, KLK4, RAD17P1, C6orf132, CRACR2B, GAK, STXBP2, PRKCZ, PIK3C2G, INO80B, GMDS, STYXL2, BTBD2, CBLC, SPDEF, SYTL1, CLDN18, CROCC, ASL, LRRC45, ZBTB7B,
MAGI3, ERN2, BLNK, MVP, RABEP2, NR1I2, LENG9, CYP2C18, TNK1, SEMA4G, SLC35C1, SEMA4A, INAVA, KIF1C, PICK1, CROCCP2, RARA, BRF1, CXCL16, BCL2L15, TRIM54, ST6GALNAC1, RAB40C, ALDH2, CD82,
KLK11, SELPLG, NPSR1, PRR5, GGA1, MLPH, PCYT2, ANXA11, MYH7B, BAIAP2L2, SIRT7, GOLGB1, HDAC10, EPHA1, GPX2, CTD-2275D10.2, SDCBP2, PITPNM3, RASSF7, MST1R, LGALS4, SPIRE2, DUSP18, SMIM31, CDHR2,
PLA2G4F, CEACAM5, GOLGA4, TFF1, TRPM4, SLC67A1, FHAD1, CKMT1A, LLGL2, MMP28, ERBB2, AC145212.2, AGR2, GCC2, JUP, ARSD, TNFSF13, MTND4P19, NDRG2, ZNF526, PLEKHA6, IGHV3-48, FKBP8, ZNF205, MAGEB2,
ANKFN1, GSDMB, ACE, ABO, KCNQ1, TIPE1, CDK11B, USH1C, EVI5L, UBALD1, MXD4, RGS3, CTDSPL, ABHD17A, MMEL1, TBX6, WDTC1, GLYCTK, ST14, AKR7L, PLEKHN1, CIAO3, ESRP2, FBLIM1, GNA11,
MOB2, CC2D1A, GIPC1, GGT5, GATAD1, SH3GLB2, NOXO1, KLHL25, CCDC9, SHARPIN, SYNE2, SNRPCP11, IQCE, SACK1H, RP11-1J11.1, FGD5, HPGD, FCGRT, CDC42BPA, HECTD3, MYO5C, MTCO1P14, TRAF4, RNASET2, B3GNT6,
IRF7, IGHV3-47, ASB6, RAB43, PIK3C2B, EHMT1, FA2H, DGKQ, ZNF710, LIMK2, SULT1C2, DGKZ, RABL6, MPST, ASS1, CDR2L, CYP2C9, MED25, NIBAN2, RP11-263C16.2, SNRPCP17, HTR3C, CARD10, FCHO1, PWWP2B
